Organism: Schizosaccharomyces pombe
Source: PomBase single-locus phenotype annotations

Genes whose perturbation gives this phenotype (4):
- cph1 (Clr6 histone deacetylase-associated PHD protein-1 Cph1): cph1delta (deletion, microscopy) PMID:40520116
- cph2 (Clr6 histone deacetylase-associated PHD protein-2 Cph2): cph2delta (deletion, microscopy) PMID:40520116
- cti6 (Rpd3L histone deacetylase complex PHD finger subunit Cti6): cti6delta (deletion, microscopy) PMID:40520116
- png2 (chromatin modification family protein Png2): png2delta (deletion, microscopy) PMID:40520116

Phenotype: FYPO:0010057
Identifier: FYPO:0010057
